PNISR
Homo sapiens, miEAA, NPInter precursor

microRNAs (6):
hsa-mir-411, hsa-mir-24-1, hsa-mir-107, hsa-mir-196a-2, hsa-mir-6838, hsa-mir-6766
